GAF domain
Homo sapiens, Harmonizome dataset InterPro Predicted Protein Domain Annotations

Link: https://www.ebi.ac.uk/interpro/entry/IPR003018
Set type: protein domain
Association: protein-protein domain associations by sequence similarity to domain signatures
Measurement: association by computational motif search

Genes (8):
EFCAB5 PDE10A PDE11A PDE2A PDE5A PDE6A PDE6B PDE6C
